# positive regulation of macroautophagy

Organism: Mus musculus
Source: Gene Ontology annotations
Aspect: biological process
Evidence codes: IBA biological aspect of ancestor; IDA direct assay; IEA electronic annotation; IGI genetic interaction; IMP mutant phenotype; ISO sequence orthology; ISS sequence or structural similarity

Any process, such as recognition of nutrient depletion, that activates or increases the rate of macroautophagy to bring cytosolic macromolecules to the vacuole/lysosome for degradation.

Genes annotated directly (19):
- Scoc (short coiled-coil protein): involved in, ISS; ISO
- Ikbkg (inhibitor of kappaB kinase gamma): involved in, IMP (part of anoikis) PMID:23778976
- Hif1a (hypoxia inducible factor 1, alpha subunit): acts upstream of or within, IMP PMID:19273585
- C9orf72 (C9orf72, member of C9orf72-SMCR8 complex): involved in, ISS; IEA; ISO
- Sirt1 (sirtuin 1): involved in, IDA PMID:18296641; IDA PMID:21189328; IEA; ISO
- Sesn2 (sestrin 2): involved in, ISS; IBA; IEA; ISO
- Trim13 (tripartite motif-containing 13): involved in, ISS; IBA; IEA; ISO
- Rufy4 (RUN and FYVE domain containing 4): involved in, IEA; ISS; IBA; ISO
- Il4 (interleukin 4): involved in, IDA PMID:26416964
- Rab12 (RAB12, member RAS oncogene family): involved in, IMP PMID:23357852
- Sting1 (stimulator of interferon response cGAMP interactor 1): involved in, IMP PMID:30568238; IBA; IEA; ISO
- Hmox1 (heme oxygenase 1): acts upstream of or within, IMP (part of cellular response to cisplatin; occurs in epithelial cell of proximal tubule; positively regulates macroautophagy) PMID:20705711
- Map3k7 (mitogen-activated protein kinase kinase kinase 7): involved in, IMP (part of anoikis) PMID:23778976
- Wdr24 (WD repeat domain 24): involved in, IBA
- Pim2 (Pim2, proto-oncogene, serine/threonine kinase): acts upstream of or within, IMP (occurs in chondrocyte; positively regulates macroautophagy) PMID:17476689
- Sesn1 (sestrin 1): involved in, IBA
- Epm2a (epilepsy, progressive myoclonic epilepsy, type 2 gene alpha): acts upstream of or within, IGI with Tsc2 PMID:20453062; IMP PMID:20453062; ISO
- Sesn3 (sestrin 3): involved in, IBA
- Tsc2 (TSC complex subunit 2): acts upstream of or within, IMP PMID:20453062 | involved in, IMP (part of anoikis) PMID:23778976; IBA; ISO

Genes annotated directly: involved in, ISO (5):
Gpsm1, Larp1, Pafah1b2, Supt5, Tsc1

Genes annotated directly: acts upstream of or within, ISO (4):
Bnip3, Bnip3l, Dcn, Kdr

Genes annotated directly: involved in, IEA; ISO (4):
- Gnai3 (G protein subunit alpha i3)
- Pink1 (PTEN induced putative kinase 1)
- Tbk1 (TANK-binding kinase 1)
- Wac (WW domain containing adaptor with coiled-coil)

Further genes annotated to more specific terms (72):
- Adrb2 (adrenergic receptor, beta 2)
- Ambra1 (autophagy/beclin 1 regulator 1)
- Atg2a (autophagy related 2A)
- Atg7 (autophagy related 7)
- Atm (ataxia telangiectasia mutated)
- Atp5if1 (ATP synthase inhibitory factor subunit 1)
- Bag3 (BCL2-associated athanogene 3)
- Becn1 (beclin 1, autophagy related)
- Calcoco2 (calcium binding and coiled-coil domain 2)
- Cdc37 (cell division cycle 37)
- Cdk5rap3 (CDK5 regulatory subunit associated protein 3)
- Cers1 (ceramide synthase 1)
- Chek2 (checkpoint kinase 2)
- Clec16a (C-type lectin domain family 16, member A)
- Csnk2a1 (casein kinase 2, alpha 1 polypeptide)
- Ddrgk1 (DDRGK domain containing 1)
- Dele1 (DAP3 binding cell death enhancer 1)
- Eif2ak1 (eukaryotic translation initiation factor 2 alpha kinase 1)
- Elapor1 (endosome-lysosome associated apoptosis and autophagy regulator 1)
- Fbxo7 (F-box protein 7)
- Fyco1 (FYVE and coiled-coil domain containing 1)
- Gba1 (glucosylceramidase beta 1)
- Hdac6 (histone deacetylase 6)
- Hk2 (hexokinase 2)
- Hspb8 (heat shock protein family B (small) member 8)
- Htt (huntingtin)
- Huwe1 (HECT, UBA and WWE domain containing 1)
- Igtp (interferon gamma induced GTPase)
- Irgm1 (immunity-related GTPase family M member 1)
- Irgm2 (immunity-related GTPase family M member 2)
- Kat5 (K(lysine) acetyltransferase 5)
- Lrsam1 (leucine rich repeat and sterile alpha motif containing 1)
- Mapk3 (mitogen-activated protein kinase 3)
- Moap1 (modulator of apoptosis 1)
- Mul1 (mitochondrial ubiquitin ligase activator of NFKB 1)
- Nod1 (nucleotide-binding oligomerization domain containing 1)
- Nod2 (nucleotide-binding oligomerization domain containing 2)
- Oma1 (OMA1 zinc metallopeptidase)
- Optn (optineurin)
- Pip4k2a (phosphatidylinositol-5-phosphate 4-kinase, type II, alpha)
- Pip4k2b (phosphatidylinositol-5-phosphate 4-kinase, type II, beta)
- Pip4k2c (phosphatidylinositol-5-phosphate 4-kinase, type II, gamma)
- Prkn (parkin RBR E3 ubiquitin protein ligase)
- Rab3gap1 (RAB3 GTPase activating protein subunit 1)
- Rab3gap2 (RAB3 GTPase activating protein subunit 2)
- Ralb (Ras like proto-oncogene B)
- Ripk2 (receptor (TNFRSF)-interacting serine-threonine kinase 2)
- Rnf31 (ring finger protein 31)
- Sh3glb1 (SH3-domain GRB2-like B1 (endophilin))
- Slc25a4 (solute carrier family 25 (mitochondrial carrier, adenine nucleotide translocator), member 4)
- Slc25a5 (solute carrier family 25 (mitochondrial carrier, adenine nucleotide translocator), member 5)
- Smcr8 (Smith-Magenis syndrome chromosome region, candidate 8 homolog (human))
- Snx18 (sorting nexin 18)
- Snx30 (sorting nexin family member 30)
- Snx4 (sorting nexin 4)
- Snx7 (sorting nexin 7)
- Sptlc1 (serine palmitoyltransferase, long chain base subunit 1)
- Sptlc2 (serine palmitoyltransferase, long chain base subunit 2)
- Stub1 (STIP1 homology and U-Box containing protein 1)
- Tlr2 (toll-like receptor 2)
- Tom1 (target of myb1 trafficking protein)
- Tomm7 (translocase of outer mitochondrial membrane 7)
- Trim32 (tripartite motif-containing 32)
- Ube2a (ubiquitin-conjugating enzyme E2A)
- Ufl1 (UFM1 specific ligase 1)
- Ulk1 (unc-51 like kinase 1)
- Usp33 (ubiquitin specific peptidase 33)
- Vdac1 (voltage-dependent anion channel 1)
- Vps13d (vacuolar protein sorting 13D)
- Wdr45 (WD repeat domain 45)
- Wipi1 (WD repeat domain, phosphoinositide interacting 1)
- Zdhhc19 (zinc finger, DHHC domain containing 19)

Identifier: GO:0016239
Synonyms: positive regulation of starvation-induced autophagy; up regulation of macroautophagy; up-regulation of macroautophagy; upregulation of macroautophagy
Parent terms: is a positive regulation of autophagy; is a regulation of macroautophagy
Regulates: positively regulates macroautophagy
Child terms with annotated genes: positive regulation of reticulophagy (3); positive regulation of autophagosome maturation (9); positive regulation of mitophagy (28); positive regulation of xenophagy (12); positive regulation of lipophagy (5); positive regulation of aggrephagy (6); positive regulation of autophagosome assembly (24)
